whitened brown adipose tissue morphology
Mus musculus, Mouse Genome Informatics, Mammalian Phenotype annotations of single-gene genotypes

brown adipose tissue displays a morphology more closely resembling white adipose tissue (eg. unilocular lipid droplets, decreased lipid droplet numbers)

Identifier: MP:0020520
Synonyms: brown fat whitening
Parent terms: is a abnormal brown adipose tissue morphology

Genes whose perturbation gives this phenotype (7):
- Igf2bp2 (insulin-like growth factor 2 mRNA binding protein 2): Igf2bp2<tm1Mini>/Igf2bp2<tm1Mini> PMID:25863250
- Ninj2 (ninjurin 2): Ninj2<em1Cqxu>/Ninj2<em1Cqxu> PMID:36504350
- Vegfb (vascular endothelial growth factor B): Vegfb<em1Ywz>/Vegfb<em1Ywz>
- Plac8 (placenta-specific 8): Plac8<tm1Bhk>/Plac8<tm1Bhk> PMID:21982742; Plac8<tm1Bhk>/Plac8<+> PMID:21982742
- Letmd1 (LETM1 domain containing 1): Letmd1<em1Mbp>/Letmd1<em1Mbp> PMID:34910916
- Cox7a2l (cytochrome c oxidase subunit 7A2 like): Cox7a2l<Gt(OST241316)Lex>/Cox7a2l<Gt(OST241316)Lex> PMID:23857330
- Mcrip2 (MAPK regulated corepressor interacting protein 2): Mcrip2<em1Eno>/Mcrip2<em1Eno> PMID:34088848
